Gene set: LIPE-AS1
Species: Homo sapiens
Database: Enrichr library lncHUB lncRNA Co-Expression
Set type: genes whose expression correlates most with the named gene across public RNA-seq samples
Resource: https://amp.pharm.mssm.edu/lnchub/

Genes (100):
- ABHD5 (abhydrolase domain containing 5, lysophosphatidic acid acyltransferase)
- ACACB (acetyl-CoA carboxylase beta)
- ACADS (acyl-CoA dehydrogenase short chain)
- ACO1 (aconitase 1)
- ACSL1 (acyl-CoA synthetase long chain family member 1)
- ACSS2 (acyl-CoA synthetase short chain family member 2)
- ACVR1C (activin A receptor type 1C)
- ADH1B (alcohol dehydrogenase 1B (class I), beta polypeptide)
- ADIPOQ (adiponectin, C1Q and collagen domain containing)
- AHCYL2 (adenosylhomocysteinase like 2)
- ALAS1 (5'-aminolevulinate synthase 1)
- ALDH2 (aldehyde dehydrogenase 2 family member)
- ANKRD40CL (ANKRD40 C-terminal like)
- ANKS4B (ankyrin repeat and sterile alpha motif domain containing 4B)
- AQP7 (aquaporin 7)
- BTNL3 (butyrophilin like 3)
- C14orf180 (chromosome 14 open reading frame 180)
- CASP5 (caspase 5)
- CD300LG (CD300 molecule like family member g)
- CDC14C (cell division cycle 14C)
- CDH17 (cadherin 17)
- CEACAM1 (CEA cell adhesion molecule 1)
- CEACAM5 (CEA cell adhesion molecule 5)
- CEACAM7 (CEA cell adhesion molecule 7)
- CEACAM8 (CEA cell adhesion molecule 8)
- CHP1 (calcineurin like EF-hand protein 1)
- CHP2 (calcineurin like EF-hand protein 2)
- CIDEA (cell death inducing DFFA like effector a)
- CIDEC (cell death inducing DFFA like effector c)
- CLCA4 (chloride channel accessory 4)
- DHDDS (dehydrodolichyl diphosphate synthase subunit)
- EPB41L4B (erythrocyte membrane protein band 4.1 like 4B)
- ETFDH (electron transfer flavoprotein dehydrogenase)
- FABP1 (fatty acid binding protein 1)
- FAM47E-STBD1 (FAM47E-STBD1 readthrough)
- GHR (growth hormone receptor)
- GK3 (glycerol kinase 3)
- GNE (glucosamine (UDP-N-acetyl)-2-epimerase/N-acetylmannosamine kinase)
- GPA33 (glycoprotein A33)
- GPAM (glycerol-3-phosphate acyltransferase, mitochondrial)
- GPD1 (glycerol-3-phosphate dehydrogenase 1)
- GPR146 (G protein-coupled receptor 146)
- GUCA2A (guanylate cyclase activator 2A)
- GUCA2B (guanylate cyclase activator 2B)
- GYG2 (glycogenin 2)
- HADH (hydroxyacyl-CoA dehydrogenase)
- HNF4A (hepatocyte nuclear factor 4 alpha)
- HSDL2 (hydroxysteroid dehydrogenase like 2)
- INSIG1 (insulin induced gene 1)
- ISX (intestine specific homeobox)
- KLF15 (KLF transcription factor 15)
- KLF4 (KLF transcription factor 4)
- KLF9 (KLF transcription factor 9)
- KRT20 (keratin 20)
- LEP (leptin)
- LGALS12 (galectin 12)
- LGALS4 (galectin 4)
- LIPE (lipase E, hormone sensitive type)
- LPL (lipoprotein lipase)
- LYPD8 (LY6/PLAUR domain containing 8)
- MAP1LC3B2 (microtubule associated protein 1 light chain 3 beta 2)
- MEP1A (meprin A subunit alpha)
- MGLL (monoglyceride lipase)
- MIER3 (MIER family member 3)
- MS4A12 (membrane spanning 4-domains A12)
- MYORG (myogenesis regulating glycosidase)
- NR1I2 (nuclear receptor subfamily 1 group I member 2)
- NR3C2 (nuclear receptor subfamily 3 group C member 2)
- NXPE1 (neurexophilin and PC-esterase domain family member 1)
- NXPE4 (neurexophilin and PC-esterase domain family member 4)
- OTOP2 (otopetrin 2)
- PAPSS2 (3'-phosphoadenosine 5'-phosphosulfate synthase 2)
- PDE3B (phosphodiesterase 3B)
- PFKFB1 (6-phosphofructo-2-kinase/fructose-2,6-biphosphatase 1)
- PLIN1 (perilipin 1)
- PLS1 (plastin 1)
- PPARA (peroxisome proliferator activated receptor alpha)
- PPP2R1B (protein phosphatase 2 scaffold subunit Abeta)
- PTPRH (protein tyrosine phosphatase receptor type H)
- RETSAT (retinol saturase)
- RMDN2 (regulator of microtubule dynamics 2)
- SIK2 (salt inducible kinase 2)
- SLC19A3 (solute carrier family 19 member 3)
- SLC25A15 (solute carrier family 25 member 15)
- SLC25A25 (solute carrier family 25 member 25)
- SLC26A3 (solute carrier family 26 member 3)
- SLC35D1 (solute carrier family 35 member D1)
- STBD1 (starch binding domain 1)
- SUCLG2 (succinate-CoA ligase GDP-forming subunit beta)
- SULT1B1 (sulfotransferase family 1B member 1)
- TLCD4 (TLC domain containing 4)
- TMEM236 (transmembrane protein 236)
- TMIGD1 (transmembrane and immunoglobulin domain containing 1)
- TRARG1 (trafficking regulator of GLUT4 (SLC2A4) 1 (gene/pseudogene))
- TRPM6 (transient receptor potential cation channel subfamily M member 6)
- TST (thiosulfate sulfurtransferase)
- UGP2 (UDP-glucose pyrophosphorylase 2)
- UGT2B17 (UDP glucuronosyltransferase family 2 member B17)
- ZFAND5 (zinc finger AN1-type containing 5)
- ZNF575 (zinc finger protein 575)
